GO term: serine transport
Species: Homo sapiens
Database: Gene Ontology annotations
Description: The directed movement of L-serine, 2-amino-3-hydroxypropanoic acid, into, out of or within a cell, or between cells, by means of some agent such as a transporter or pore.
Identifier: GO:0032329
Parent terms: is a neutral amino acid transport; is a carboxylic acid transport; is a nitrogen compound transport
Child terms with annotated genes: L-serine transport (7); D-serine transmembrane transport (1); serine import across plasma membrane (3); serine import into mitochondrion (3)
Aspect: biological process
Evidence codes: IBA biological aspect of ancestor; IMP mutant phenotype

Genes annotated directly (1):
- SLC38A5 (solute carrier family 38 member 5): involved in, IMP PMID:11243884; IBA

Further genes annotated to more specific terms (7):
SLC7A10, SFXN1, SLC1A5, SFXN3, SLC1A4, SLC38A2, SFXN2
